# negative regulation of anther dehiscence

Organism: Arabidopsis thaliana
Source: Gene Ontology annotations
Aspect: biological process
Evidence codes: IMP mutant phenotype

Any process that stops, prevents, or reduces the frequency, rate or extent of anther dehiscence.

Genes annotated directly (1):
- AT4G13540 (golgin family A protein): acts upstream of or within, IMP PMID:30911018

Identifier: GO:0120196
Parent terms: is a regulation of anther dehiscence; is a negative regulation of reproductive process
Regulates: negatively regulates anther dehiscence
